urine
Homo sapiens, Enrichr library Tissue Protein Expression from ProteomicsDB

Set type: proteins with high abundance in a cell line or tissue by mass spectrometry
Resource: https://www.proteomicsdb.org/

Genes (301):
ABCA7, ABCC6, ABCD3, ABCD4, ACSL6, ACSM2A, ACTA1, ADAMTS12, ADAMTS13, ADAMTSL2, ADCK2, AFF3, AGMAT, AGR3, ALOX12B, AMOT, ANGPTL3, APCDD1, APOBEC2, APOF, ARHGAP20, ARHGAP22, ARID1A, ASB11, ASPM,
ASPRV1, ASXL1, ATF7IP2, ATP2A1, ATP6V0D2, ATP8B1, B3GNT8, BAZ1A, BCKDHB, BMAL2, BPIFB1, BPNT2, BRD1, CACNG1, CASKIN1, CCDC18, CCDC54, CCDC87, CD163L1, CD209, CD79A, CDH16, CDKN2AIP, CDYL, CEP89,
CILP, CLCA1, CLCA4, CLDN8, CLEC7A, COX7A1, CPAP, CPNE6, CSMD1, CSMD3, CSNK1G1, CTCF, CTDSP1, CTDSPL, CTNS, CYP26A1, DDX54, DHRS9, DHX30, DLAT, DLGAP2, DNAH1, DNAH6, DOCK8, DRC10,
DYRK2, EDEM1, EED, EHHADH, EIF1AY, EIF2B3, ELL2, EML6, EPB41L5, EPHA10, EPHB2, EVPL, EXOC3L4, EYA3, F7, FAM186A, FANCI, FBF1, FERMT1, FGD1, FGFR3, FLRT2, FMO1, FMO3, FOLR3,
FOXN4, FPGT, FRY, FSTL3, GLI3, GLYATL1, GON4L, GPR179, GRID2, GRIK2, GRIN3A, GTF3C1, GUCY2C, HACL1, HAS2, HCFC2, HEATR5B, HIF3A, HLA-DQA1, HMCN2, IDNK, IKZF1, IL33R, INHBE, INTS4,
ITCH, ITGB7, ITPRIPL2, IVL, IZUMO2, JAG1, JAK2, JAKMIP2, JHY, KCNJ10, KCNK12, KDM5B, KIAA0825, KIAA1671, KIF23, KIF5C, KLC2, KLK11, KRT79, KRT80, KSR2, LCA5, LGALS2, LGR6, LIG1,
LLGL2, LOXL1, LYN, MAB21L4, MAGI3, MARF1, MCTP1, MINK1, MISO1, MNS1, MSMO1, MUC12, MUC6, MYBL1, MYBPC1, MYBPH, MYH2, MYL1, MYL10, MYLK3, MYO5B, MYO7B, MYOT, NAT8, NAV3,
NBEAL1, NCAPH2, NDST1, NEFM, NIPAL4, NMUR1, NOD1, NR2C2, NT5DC4, NUDT17, NUP210, OAS1, OAZ2, OR5AU1, PAK4, PATJ, PCDH12, PCDHA4, PDE8A, PDGFD, PES1, PIEZO1, PIMREG, PIPOX, PKMYT1,
PKP3, PLEKHA6, PLPP1, PLXND1, PMP2, PMS2, POGK, PPIP5K1, PPP4R3B, PTH2, PTPRCAP, R3HDM1, RAB39A, RAD51AP1, RAD51AP2, RGS9BP, RHOXF1, RIF1, RIPK4, RNF130, RNPC3, RP1, RP1L1, RPL13, RPL14,
RPL4, RPP40, RUFY2, S100A1, SBF2, SBK1, SCNN1G, SEC14L3, SEC14L4, SEMA3C, SERINC5, SERPINB13, SFXN2, SH2D7, SH3D19, SIGLEC1, SIK2, SLC17A1, SLC17A5, SLC23A3, SLC27A2, SLC30A1, SLC38A3, SLC39A14, SLC39A3,
SLC6A8, SLC9A3, SMG7, SNX24, SNX30, SPAG5, SPINK5, ST3GAL6, ST6GAL1, SULT1C2, SYT17, TAF4B, TAF7L, TAGLN3, TAX1BP1, TGFBR1, THAP4, THEMIS, TIAM2, TIGD2, TLL1, TMC1, TMEM143, TMEM160, TMEM182,
TMEM214, TMEM38A, TNNC2, TNNT1, TNNT3, TOE1, TOM1L1, TRAPPC14, TSBP1, TSHR, TTLL11, TYRO3, UBASH3B, URB2, UXS1, VAV3, VIL1, WAPL, WDR72, WDR75, ZFC3H1, ZNF184, ZNF200, ZNF516, ZNF518B,
ZNHIT2
